Organism: Homo sapiens
Source: Probes & Drugs

Targets (5):
- APAF1 (apoptotic peptidase activating factor 1): biochemical pActivity 5.45
- FTL (ferritin light chain): biochemical pActivity 4.5
- GAA (alpha glucosidase): biochemical pActivity 5.15
- HTT (huntingtin): biochemical pActivity 4.45
- MAPT (microtubule associated protein tau): biochemical pActivity 4.95

Compound: PD232011
